# chromosome, telomeric repeat region

Organism: Dictyostelium discoideum
Source: Gene Ontology annotations
Aspect: cellular component
Evidence codes: IBA biological aspect of ancestor

A complex of DNA and protein that seals the end of a chromosome. The telomeric repeat DNA consists of simple tandemly repeated sequences specific for each species. Typically one strand is G-rich and the other C-rich. The G-rich strand forms a 3'-terminal overhang, the length of which varies with species. The single strand overhang is bound by a variety of proteins, including telomere capping proteins that bind to the single-stranded DNA and seal the telomeric loop.

Genes annotated directly (2):
- DDB_G0287899 (hypothetical protein): is active in, IBA
- rad17 (hypothetical protein): is active in, IBA

Further genes annotated to more specific terms (3):
DDB_G0279501, DDB_G0286375, DDB_G0288913

Identifier: GO:0140445
Parent terms: is a chromosome, telomeric region
Child terms with annotated genes: telomere cap complex (3)
